# PD089492

Organism: Homo sapiens
Source: Probes & Drugs

Targets (5):
- ADRA1A (adrenoceptor alpha 1A): biochemical pActivity 5.96
- ADRA1B (adrenoceptor alpha 1B): biochemical pActivity 5.96
- ADRA1D (adrenoceptor alpha 1D): biochemical pActivity 5.96
- DRD2 (dopamine receptor D2): biochemical pActivity 8.15
- SLC6A4 (solute carrier family 6 member 4): biochemical pActivity 8.3
